SB-242719
Homo sapiens, Probes & Drugs

Targets (7):
- RAB6A (RAB6A, member RAS oncogene family): inhibitor; biochemical pActivity 5.87
- MAP2K2 (mitogen-activated protein kinase kinase 2): inhibitor; biochemical pActivity 5.64
- MAPK14 (mitogen-activated protein kinase 14): inhibitor; biochemical pActivity 7.61
- CSNK1E (casein kinase 1 epsilon): inhibitor; biochemical pActivity 6.12
- MAPKAPK2 (MAPK activated protein kinase 2): inhibitor; biochemical pActivity 7.88
- MAPK11 (mitogen-activated protein kinase 11): inhibitor; biochemical pActivity 6.11
- CSNK1D (casein kinase 1 delta): inhibitor; biochemical pActivity 6.38
